ZER1 (Homo sapiens): relations recorded in curated interaction databases

ZER1 interacts with AGA (IntAct/BioGRID) [PMID 26186194, 28514442, 33961781]; AGRP (BioGRID) [PMID 33961781]; ARIH1 (BioGRID) [PMID 27565346]; ATM (IntAct/BioGRID) [PMID 26496610]; BMP2K (IntAct) [PMID 35452674]; C16orf74 (BioGRID) [PMID 33961781]; CD5 (BioGRID) [PMID 33961781]; CDCA5 (BioGRID) [PMID 26186194, 33961781]; CHCHD6 (BioGRID) [PMID 33961781]; CLLU1-AS1 (BioGRID) [PMID 33961781]; CLPSL1 (IntAct/BioGRID) [PMID 26186194, 28514442, 33961781]; CST3 (BioGRID) [PMID 33961781]; CST5 (BioGRID) [PMID 33961781]; CUL2 (IntAct/BioGRID) [PMID 17304241, 18187417]; CUL4A (BioGRID) [PMID 32235678]; CUTA (IntAct/BioGRID) [PMID 28514442, 33961781]; CYCS (HPRD) [PMID 10625700]; CYS1 (BioGRID) [PMID 33961781]; DLG4 (HPRD) [PMID 7569905]; DNM2 (BioGRID) [PMID 33961781]; ELOB (IntAct/BioGRID) [PMID 17304241, 18187417, 31253590]; ELOC (IntAct/BioGRID) [PMID 17304241, 18187417]; EXOG (BioGRID) [PMID 33961781]; GAST (IntAct/BioGRID) [PMID 28514442, 33961781]; GIMAP5 (BioGRID) [PMID 34214466].
ZER1 interacts with GOLGA4 (IntAct/BioGRID) [PMID 26186194, 28514442, 33961781]; GORASP2 (BioGRID) [PMID 33961781]; HOXA7 (BioGRID) [PMID 33961781]; HOXC8 (BioGRID) [PMID 33961781]; HS3ST3B1 (BioGRID) [PMID 33961781]; HSPB8 (BioGRID) [PMID 33961781]; IFNA2 (BioGRID) [PMID 26186194, 33961781]; IMMP1L (IntAct/BioGRID) [PMID 26186194, 31617661]; KRT31 (BioGRID) [PMID 33961781]; KRT33B (BioGRID) [PMID 33961781]; KRT8 (BioGRID) [PMID 33961781]; LGALS9 (IntAct/BioGRID) [PMID 26186194, 28514442, 33961781]; LYG2 (IntAct/BioGRID) [PMID 28514442, 33961781]; MBP (BioGRID) [PMID 33961781]; MEA1 (BioGRID) [PMID 33961781]; MGARP (BioGRID) [PMID 33961781]; MLH1 (IntAct/BioGRID) [PMID 20706999]; MPP2 (IntAct/BioGRID) [PMID 28514442, 33961781]; MRM1 (IntAct/BioGRID) [PMID 26186194, 28514442, 33961781]; MSMB (BioGRID) [PMID 33961781]; NCR3LG1 (BioGRID) [PMID 33961781]; NEUROG3 (BioGRID) [PMID 33961781]; OCLN (BioGRID) [PMID 33961781]; PAX9 (BioGRID) [PMID 33961781]; PLIN3 (BioGRID) [PMID 33961781].
ZER1 interacts with PPIA (IntAct/BioGRID) [PMID 26496610]; PRRC2B (BioGRID) [PMID 26186194, 33961781]; PTEN (BioGRID) [PMID 30631154]; PTRH1 (BioGRID) [PMID 33961781]; RAB23 (BioGRID) [PMID 33961781]; RTBDN (IntAct/BioGRID) [PMID 26186194, 28514442, 33961781]; SDF2 (BioGRID) [PMID 33961781]; SLAIN1 (BioGRID) [PMID 33961781]; SPINK14 (BioGRID) [PMID 33961781]; SPINK7 (IntAct/BioGRID) [PMID 28514442, 33961781]; STMN2 (BioGRID) [PMID 33961781]; STMN3 (BioGRID) [PMID 33961781]; TACC3 (IntAct/BioGRID) [PMID 26496610]; TAFA1 (IntAct/BioGRID) [PMID 28514442, 33961781]; TAFA4 (IntAct/BioGRID) [PMID 28514442, 33961781]; TEPSIN (BioGRID) [PMID 33961781]; TMEM154 (BioGRID) [PMID 33961781]; TNS4 (BioGRID) [PMID 33961781]; TOM1 (BioGRID) [PMID 33961781]; TOP3B (BioGRID) [PMID 35748872]; TRIM67 (BioGRID) [PMID 36215168]; VEGFD (BioGRID) [PMID 26186194, 33961781]; VOPP1 (BioGRID) [PMID 33961781]; VPS26A (IntAct/BioGRID) [PMID 26496610]; WFDC9 (IntAct/BioGRID) [PMID 28514442, 33961781].
ZER1 interacts with ZNF701 (BioGRID) [PMID 34214466, 36496439].
ZER1 is in a complex with CUL2 (IntAct) [PMID 14681455, 22649776, 27222660, 31273098, 34214466]; ELOB (IntAct) [PMID 14681455, 22649776, 27222660, 31273098, 34214466]; ELOC (IntAct) [PMID 14681455, 22649776, 27222660, 31273098, 34214466]; RBX1 (IntAct) [PMID 14681455, 22649776, 27222660, 31273098, 34214466].